# electron transport chain pathway

Organism: Rattus norvegicus
Source: Rat Genome Database Pathway Ontology annotations
Evidence codes: ISO sequence orthology

Those metabolic reactions whereby the electrons, derived from the oxidation of glucose and lipids or the degradation of amino acids, are passed to oxygen via a series of series of spatially separated complexes. The energy derived generates an electrochemical gradient that drives the synthesis of ATP. The coupling between the electron transport chain, also known as the respiratory chain, and the ATP biosynthetic pathway is known as oxidative phosphorylation. Under certain circumstances the two may be uncoupled.

Genes annotated directly (5):
- Sdha (succinate dehydrogenase complex flavoprotein subunit A): ISO from SMPDB; ISO PMID:16143825
- Sdhb (succinate dehydrogenase complex iron sulfur subunit B): ISO from SMPDB; ISO PMID:16143825
- Sdhc (succinate dehydrogenase complex subunit C): ISO from SMPDB; ISO PMID:16143825
- Sdhd (succinate dehydrogenase complex subunit D): ISO from SMPDB; ISO PMID:15572694; ISO PMID:16143825
- Uqcrh (ubiquinol-cytochrome c reductase hinge protein): ISO PMID:3036796

Genes annotated directly: ISO from SMPDB (17):
- Gpd2 (glycerol-3-phosphate dehydrogenase 2)
- mt-Co1 (cytochrome c oxidase I, mitochondrial)
- Gapdh (glyceraldehyde-3-phosphate dehydrogenase)
- Atp5mc2 (ATP synthase membrane subunit c locus 2)
- Atp5f1b (ATP synthase F1 subunit beta)
- Gpd1 (glycerol-3-phosphate dehydrogenase 1)
- Slc25a4 (solute carrier family 25 member 4)
- Ndufa1 (NADH:ubiquinone oxidoreductase subunit A1)
- Slc37a4 (solute carrier family 37 member 4)
- Cycs (cytochrome c, somatic)
- Uqcrc1 (ubiquinol-cytochrome c reductase core protein 1)
- Atp5pb (ATP synthase peripheral stalk-membrane subunit b)
- Atp5f1d (ATP synthase F1 subunit delta)
- Atp5f1a (ATP synthase F1 subunit alpha)
- Atp5f1e (ATP synthase F1 subunit epsilon)
- Atp5f1c (ATP synthase F1 subunit gamma)
- mt-Atp6 (ATP synthase 6, mitochondrial)

Identifier: PW:0000034
Parent terms: part of oxidative phosphorylation pathway
